GO term: eukaryotic initiation factor 4G binding
Species: Macaca mulatta
Database: Gene Ontology annotations
Description: Binding to eukaryotic initiation factor 4G, a polypeptide factor involved in the initiation of ribosome-mediated translation.
Identifier: GO:0031370
Synonyms: eIF4G binding
Parent terms: is a translation initiation factor binding
Aspect: molecular function
Evidence codes: IEA electronic annotation; ISS sequence or structural similarity

Genes annotated directly (1):
- EIF4E (eukaryotic translation initiation factor 4E): enables, IEA; ISS
